GO term: inositol-1,4,5-trisphosphate 5-phosphatase activity
Species: Xenopus tropicalis
Database: Gene Ontology annotations
Description: Catalysis of the reaction: 1D-myo-inositol 1,4,5-trisphosphate + H2O = 1D-myo-inositol 1,4-bisphosphate + phosphate.
Identifier: GO:0052658
Parent terms: is a inositol-polyphosphate 5-phosphatase activity
Aspect: molecular function
Evidence codes: IBA biological aspect of ancestor

Genes annotated directly (3):
- inpp5b (inositol polyphosphate-5-phosphatase B): enables, IBA
- synj1 (synaptojanin 1): enables, IBA
- synj2 (synaptojanin 2): enables, IBA
